ZNF526 (zinc finger protein 526)
Homo sapiens, ChEA3 tissue library, lung

Content: genes co-expressed with the factor in samples of this tissue

Co-expressed genes (300):
ZSCAN22, GEMIN6, NME6, CEP89, ZDHHC24, GSTZ1, KLHL26, LRWD1, ZNF850, OPA3, FBXO27, ZBTB3, C19orf47, FBXO43, WDR62, C12orf43, CNNM1, ZNF461, MED18, SNF8, ABCB9, IRGQ, LA16C-431H6.6, PIF1, E2F2,
ZNF225, CACNG8, CMB9-22P13.1, BCL2L15, SLC29A4, ATAD5, TIMM23B, GPI, DHODH, VPS33A, C5AR2, NKIRAS2, POPDC1, FAAP24, CCDC150, FBXO17, LYRM2, CFHR1, PTGR2, ACBD7, PGAM5, MRI1, CNOT10, ZNF419, OGFOD1,
CLNK, ZNF766, G6PC3, MMP24OS, SLC35B4, P2RX5-TAX1BP3, RDH13, PUS1, IZUMO2, SLC52A1, PTCD2, TMEM145, AC073065.3, ZNF684, AUNIP, ZNF99, PRICKLE3, CLN3, PHLPP2, GABRB3, HOGA1, CHEK2, RPAIN, CARS1, SPC24,
PLEKHD1, ATP6V0A2, METTL2B, FBXO22, PLCXD1, ZNF230, IZUMO1, POLR2J2, TRUB2, TMED3, SFXN1, SLC35B1, TMEM191C, ZNF616, CA5A, FAM161A, CCDC158, SLC35F6, ATP5MF, NFS1, TRAF2, ZNF169, ZNF470, ZNF567, RP11-339B9.1,
HECW1, GCNT3, GNAI3, ZNF716, AP4S1, NDUFAF8, TERF2, ZNF527, GJC1, CHST12, DIS3L, AACS, MAP2K6, RNF157, FADS6, C2orf81, KLK2, COX6B2, ZNF8, RP11-2I17.1, P2RX4, PNPT1, CERS5, ZNF764, SPATS2,
RFX4, TIGD5, SVOP, MRPS16, DENND10, PNLIPRP1, KCNA7, FAM153CP, ZSCAN2, HAMP, ACSM2B, IKBIP, ORC6, ZNF674, UEVLD, ST3GAL2, MRM1, PEX26, TBX18, RAD51D, A1BG, AEN, TBC1D31, PPP1R37, ZNF713,
TRIM16L, ZNF630, DPH1, ABRAXAS1, RNF216P1, ANXA13, CTC-539A10.7, PROSER3, MAP3K15, ADD2, PCDHA9, KIR3DX1, ZNF234, WNK4, MTO1, IGF2BP1, SLC33A1, SLC4A8, TSLIG3C, CRACR2A, RRP12, ASPSCR1, TAF6, GRIN2B, RP11-44D5.1,
DMWD, BRI3BP, GAREM2, PSMD9, MOCS3, GTF2IP7, SMARCAL1, MPI, DNAJC22, NPAP1, IFT20, PAAF1, DSTYK, VHL, RP11-809N15.3, TRIM7, DENND1A, SNUPN, ZBTB8B, CYP1A2, LINC02693, MYL10, ARSK, ABTB3, TRABD2A,
CEACAM19, TCF23, B4GALT4, ZFP14, RP11-58E21.1, ISG20L2, ZNF490, SLC30A3, TCP11L1, EIF2B4, ZSCAN25, NANOG, FZD3, RFK, ZNF71, ZNF556, C1orf167, METTL2A, THAP3, SMG9, HTR1D, PKD1L2, HNF1A, NKAP, POLR1G,
ZNF7, IRAK1BP1, RASL10B, DHX57, MTHFD1L, POLR2D, ZNF383, SCO1, POFUT4, RPL32P3, NUP62, CENPA, MPHOSPH9, ARSG, RNF215, SPRYD4, LINC02210, ELAVL1, RP11-111M22.2, THOC5, ZKSCAN5, CYB561A3, DNAJA3, LYRM7, SLC60A2,
YARS1, ZNF200, LRRC57, ASB6, RHPN2, NPY4R, STK32C, DUSP28, MRPS11, CTD-2521M24.4, LBHD1, BCAS4, SUPV3L1, PSMD8, RHNO1, CHAF1B, DISP2, C19orf12, KHDC1, AL360294.1, FLVCR1, SEC11A, FHIT, XYLB, C19orf25,
BRCA1, SYT5, POP5, KRT81, AC004953.1, CEP135, ORAI2, GOLGA8R, GNAL, LLPH, STX1B, DAND5, CCDC198, ANKLE2, LIAS, PLCD3, FSD1, SLC16A13, RP11-648O15.1, CDH18, SLC22A11, AIFM2, ZFP64, DIABLO, RCL1
